Organism: Rattus norvegicus
Source: Gene Ontology annotations
Aspect: biological process
Evidence codes: IDA direct assay

Genes annotated directly (1):
- Pitx3 (paired-like homeodomain 3): involved in, IDA PMID:18385323

GO term: positive regulation of cell proliferation in midbrain
Any process that activates or increases the frequency, rate or extent of cell proliferation in midbrain.
Identifier: GO:1904935
Synonyms: positive regulation of cell proliferation in mesencephalon; up regulation of cell proliferation in mesencephalon; up regulation of cell proliferation in midbrain; up-regulation of cell proliferation in mesencephalon; up-regulation of cell proliferation in midbrain; upregulation of cell proliferation in mesencephalon
Parent terms: is a regulation of cell proliferation in midbrain; is a positive regulation of neural precursor cell proliferation
Regulates: positively regulates cell proliferation in midbrain
